# abnormal oocyte number

Organism: Mus musculus (genes given as human orthologs)
Source: Harmonizome dataset MPO Gene-Phenotype Associations
Set type: phenotype
Association: gene-phenotype associations from phenotyping studies of knockout mice
Measurement: association by various assays depending on phenotype

anomaly in the number of germ cells in the female compared to the control (Mammalian Phenotype Ontology, MP_0020152)

Genes (60):
- LEPR (leptin receptor)
- TERB1 (telomere repeat binding bouquet formation protein 1)
- PRDM9 (PR/SET domain 9)
- SUN1 (Sad1 and UNC84 domain containing 1)
- UBB (ubiquitin B)
- SLX4 (SLX4 structure-specific endonuclease subunit)
- MCM8 (minichromosome maintenance 8 homologous recombination repair factor)
- FANCC (FA complementation group C)
- USP1 (ubiquitin specific peptidase 1)
- PABPC1L (poly(A) binding protein cytoplasmic 1 like)
- CDK2 (cyclin dependent kinase 2)
- KIT (KIT proto-oncogene, receptor tyrosine kinase)
- YBX2 (Y-box binding protein 2)
- SMARCAD1 (SNF2 related chromatin remodeling ATPase with DExD box 1)
- MSH5 (mutS homolog 5)
- EXO1 (exonuclease 1)
- TET1 (tet methylcytosine dioxygenase 1)
- REC8 (REC8 meiotic cohesin complex component)
- RANBP9 (RAN binding protein 9)
- ADRM1 (ADRM1 26S proteasome ubiquitin receptor)
- ZC3HC1 (zinc finger C3HC-type containing 1)
- SPATA22 (spermatogenesis associated 22)
- NOBOX (NOBOX oogenesis homeobox)
- IRS2 (insulin receptor substrate 2)
- UBE3A (ubiquitin protein ligase E3A)
- FSHR (follicle stimulating hormone receptor)
- HSF2 (heat shock transcription factor 2)
- DMC1 (DNA meiotic recombinase 1)
- MAD2L2 (mitotic arrest deficient 2 like 2)
- FIGLA (folliculogenesis specific bHLH transcription factor)
- LHB (luteinizing hormone subunit beta)
- TEX12 (testis expressed 12)
- WNT4 (Wnt family member 4)
- CCNB1IP1 (cyclin B1 interacting protein 1)
- ZFX (zinc finger protein X-linked)
- ATM (ATM serine/threonine kinase)
- PRDM1 (PR/SET domain 1)
- ATR (ATR checkpoint kinase)
- NBN (nibrin)
- BCL2 (BCL2 apoptosis regulator)
- WDR48 (WD repeat domain 48)
- SPO11 (SPO11 initiator of meiotic double strand breaks)
- PEPD (peptidase D)
- MCM9 (minichromosome maintenance 9 homologous recombination repair factor)
- DND1 (DND microRNA-mediated repression inhibitor 1)
- TP73 (tumor protein p73)
- BMP15 (bone morphogenetic protein 15)
- STRA8 (stimulated by retinoic acid 8)
- CDK5RAP2 (CDK5 regulatory subunit associated protein 2)
- TRIP13 (thyroid hormone receptor interactor 13)
- FOXC1 (forkhead box C1)
- KITLG (KIT ligand)
- PEG3 (paternally expressed 3)
- IMMP2L (inner mitochondrial membrane peptidase subunit 2)
- LIN28A (lin-28 RNA binding posttranscriptional regulator A)
- STAG3 (STAG3 cohesin complex component)
- RAD21L1 (RAD21 cohesin complex component like 1)
- RSPO1 (R-spondin 1)
- MEIOB (meiosis specific with OB-fold)
- CCDC169-SOHLH2 (CCDC169-SOHLH2 readthrough)

Link: http://www.informatics.jax.org/searches/Phat.cgi?id=MP:0020152
